Organism: Homo sapiens
Source: Enrichr library BioPlex 2017
Set type: proteins that physically interact with the named protein or belong to its complex
Resource: http://bioplex.hms.harvard.edu/

Genes (22):
CYTH3, CRTAP, TAX1BP3, DCTN6, CALCOCO2, SMARCA1, CEP170, DCTN5, SGF29, DCTN1, CYTH2, ACTR10, CYTH1, PPP2R3B, GRN, DCAF8, ACTR1A, P3H1, DCTN3, DCTN2, ARHGEF7, TRIM27

Gene set: C1orf106
